Prostate Cancer, Hereditary, 7
Homo sapiens, Enrichr library DisGeNET

Set type: genes associated with a disease
Resource: https://www.disgenet.org

Genes (34):
TP53, ETV4, RUNX2, HES6, BGN, KIF11, SATB1, THOC1, AKT1, PTEN, EGF, ESR2, NPEPPS, SOS1, FAM13C, KLK15, ESR1, MMP16, HPN, CAVIN1, CYP17A1, SENP1, CCL2, MGLL, PROS1,
KLK3, CAV1, DSG2, ETV1, GATM, PSAT1, CPA4, PLAG1, AR
